Organism: Mus musculus
Source: miEAA, GO Annotations indirect mature

microRNAs (9):
mmu-miR-124-3p, mmu-miR-1928, mmu-miR-199a-5p, mmu-miR-204-5p, mmu-miR-211-5p, mmu-miR-221-3p, mmu-miR-222-3p, mmu-miR-532-5p, mmu-miR-684

microRNA set: T cell activation via T cell receptor contact with antigen bound to MHC molecule on antigen presenting cell (GO:0002291)
